CPAMD8 (Homo sapiens): relations recorded in curated interaction databases

CPAMD8 interacts with ADCYAP1 (BioGRID) [PMID 1335692]; DPP4 (HPRD) [PMID 11696365]; H2AC14 (IntAct/BioGRID) [PMID 30021884]; H2BC20P (IntAct/BioGRID) [PMID 30021884]; HNRNPL (BioGRID) [PMID 28611215]; SCTR (BioGRID/HPRD) [PMID 1335692].